Organism: Candida tropicalis MYA-3404
Source: Gene Ontology annotations
Aspect: molecular function
Evidence codes: IEA electronic annotation

Genes annotated directly (2):
- CTRG_00789: enables, IEA
- GUS1: enables, IEA

GO term: glutamate-tRNA ligase activity
Catalysis of the reaction: ATP + L-glutamate + tRNA(Glu) = AMP + diphosphate + L-glutamyl-tRNA(Glu).
Identifier: GO:0004818
Synonyms: glutamyl-tRNA synthetase activity
Parent terms: is a aminoacyl-tRNA ligase activity
